GO term: negative regulation of transforming growth factor beta production
Species: Macaca mulatta
Database: Gene Ontology annotations
Description: Any process that stops, prevents, or reduces the frequency, rate, or extent of production of transforming growth factor-beta.
Identifier: GO:0071635
Synonyms: negative regulation of TGF-B production; negative regulation of TGF-beta production; negative regulation of TGFB production; negative regulation of TGFbeta production; negative regulation of transforming growth factor-beta production
Parent terms: is a negative regulation of cytokine production; is a regulation of transforming growth factor beta production
Regulates: negatively regulates transforming growth factor beta production
Child terms with annotated genes: negative regulation of transforming growth factor beta1 production (5); negative regulation of transforming growth factor beta2 production (1)
Aspect: biological process
Evidence codes: IEA electronic annotation; ISS sequence or structural similarity

Genes annotated directly (2):
- FN1 (fibronectin 1): involved in, IEA
- LILRB1 (leukocyte immunoglobulin like receptor B1): involved in, ISS

Further genes annotated to more specific terms (5):
- FURIN (furin, paired basic amino acid cleaving enzyme)
- TYROBP (transmembrane immune signaling adaptor TYROBP)
- LAPTM4B (lysosomal protein transmembrane 4 beta)
- GATA6 (GATA binding protein 6)
- TSKU (tsukushi, small leucine rich proteoglycan)
